Compound: IMAGABALIN
Species: Homo sapiens
Database: Probes & Drugs

Targets (26):
- CACNA1G (calcium voltage-gated channel subunit alpha1 G): modulator; drug target
- CACNG6 (calcium voltage-gated channel auxiliary subunit gamma 6): modulator; drug target
- CACNB4 (calcium voltage-gated channel auxiliary subunit beta 4): modulator; drug target
- CACNA1D (calcium voltage-gated channel subunit alpha1 D): modulator; drug target
- CACNG3 (calcium voltage-gated channel auxiliary subunit gamma 3): modulator; drug target
- CACNA1E (calcium voltage-gated channel subunit alpha1 E): modulator; drug target
- CACNA2D4 (calcium voltage-gated channel auxiliary subunit alpha2delta 4): modulator; drug target
- CACNA2D2 (calcium voltage-gated channel auxiliary subunit alpha2delta 2): modulator; drug target
- CACNG5 (calcium voltage-gated channel auxiliary subunit gamma 5): modulator; drug target
- CACNA1A (calcium voltage-gated channel subunit alpha1 A): modulator; drug target
- CACNA1S (calcium voltage-gated channel subunit alpha1 S): modulator; drug target
- CACNB2 (calcium voltage-gated channel auxiliary subunit beta 2): modulator; drug target
- CACNG8 (calcium voltage-gated channel auxiliary subunit gamma 8): modulator; drug target
- CACNB1 (calcium voltage-gated channel auxiliary subunit beta 1): modulator; drug target
- CACNG2 (calcium voltage-gated channel auxiliary subunit gamma 2): modulator; drug target
- CACNG4 (calcium voltage-gated channel auxiliary subunit gamma 4): modulator; drug target
- CACNA1I (calcium voltage-gated channel subunit alpha1 I): modulator; drug target
- CACNA2D3 (calcium voltage-gated channel auxiliary subunit alpha2delta 3): modulator; drug target
- CACNA1B (calcium voltage-gated channel subunit alpha1 B): modulator; drug target
- CACNG1 (calcium voltage-gated channel auxiliary subunit gamma 1): modulator; drug target
- CACNA1F (calcium voltage-gated channel subunit alpha1 F): modulator; drug target
- CACNA2D1 (calcium voltage-gated channel auxiliary subunit alpha2delta 1): modulator; drug target
- CACNA1H (calcium voltage-gated channel subunit alpha1 H): modulator; drug target
- CACNA1C (calcium voltage-gated channel subunit alpha1 C): modulator; drug target
- CACNG7 (calcium voltage-gated channel auxiliary subunit gamma 7): modulator; drug target
- CACNB3 (calcium voltage-gated channel auxiliary subunit beta 3): modulator; drug target
